microRNA set: PMS1
Species: Homo sapiens
Database: miEAA, miRTarBase mature

microRNAs (2):
- hsa-miR-16-5p
- hsa-miR-15a-5p
